# MP:0008841 ruptured lens capsule

Organism: Mus musculus
Source: Enrichr library MGI Mammalian Phenotype 2017
Set type: genes associated with a phenotype

Genes (11):
- Bcar3 (breast cancer anti-estrogen resistance 3)
- Cryaa (crystallin, alpha A)
- Cryga (crystallin, gamma A)
- Cryge (crystallin, gamma E)
- Gja8 (gap junction protein, alpha 8)
- Hsf4 (heat shock transcription factor 4)
- Lim2 (lens intrinsic membrane protein 2)
- Nhs (NHS actin remodeling regulator)
- Pxdn (peroxidasin)
- Sparc (secreted acidic cysteine rich glycoprotein)
- Tdrd7 (tudor domain containing 7)
